# Cf2 (Chorion factor 2)

Organism: Drosophila melanogaster
Source: TransmiR v3, literature

Activated microRNAs (1):
- dme-mir-276a: PMID 27162360
